Gene set: LIOTHYRONINE
Species: Homo sapiens
Database: Harmonizome dataset DGIdb Drug Targets 2026
Link: https://dgidb.org/results?searchType=drug&searchTerms=LIOTHYRONINE
Set type: drug
Association: protein-drug associations by data aggregation and curation
Measurement: association by data aggregation

Genes (32):
TAC3, UCP2, THRSP, THRA, LIPA, GAL, CHAT, ENO2, IGFBP1, FKBP5, NR5A1, MYOD1, CCN2, NTF3, FASN, APC, GGT1, CYP1A1, CYP19A1, THRB, CYP3A5, SLC2A4, NOS1, BDNF, HTR1B,
PIK3CG, ABCB1, CYP2C9, CYP2C19, CYP1A2, CYP2D6, CYP3A4
